Organism: Pseudomonas aeruginosa PAO1
Source: Gene Ontology annotations
Aspect: molecular function
Evidence codes: IBA biological aspect of ancestor; IDA direct assay; IEA electronic annotation; ISS sequence or structural similarity

Genes annotated directly (4):
- mucD (serine protease MucD): enables, IEA; ISS PMID:16376476
- PA1242 (hypothetical protein): enables, IDA PMID:26175208; IEA; IBA
- PA2189 (hypothetical protein): enables, IBA
- PA5134 (carboxyl-terminal protease): enables, ISS PMID:24928312

Genes annotated directly: enables, IEA (7):
lexA, lon, PA0779, PA1304, PA1832, PA2168, PA4576

Genes annotated directly: enables, IEA; IBA (7):
lepB, clpP1, algW, PA3086, PA3535, PA1303, PA3326

GO term: serine-type endopeptidase activity
Catalysis of the hydrolysis of internal, alpha-peptide bonds in a polypeptide chain by a catalytic mechanism that involves a catalytic triad consisting of a serine nucleophile that is activated by a proton relay involving an acidic residue (e.g. aspartate or glutamate) and a basic residue (usually histidine).
Identifier: GO:0004252
Parent terms: is a endopeptidase activity; is a serine-type peptidase activity
